# lmo2

Organism: Homo sapiens
Source: Harmonizome dataset GeneRIF Biological Term Annotations
Set type: biological term
Association: gene-biological term associations from literature-supported statements describing functions of genes
Measurement: association by literature curation

LIM domain only 2 (rhombotin-like 1). LMO2 encodes a cysteine-rich, two LIM-domain protein that is required for yolk sac erythropoiesis. The LMO2 protein has a central and crucial role in hematopoietic development and is highly conserved. The LMO2 transcription start site is located approximately 25 kb downstream from the 11p13 T-cell translocation cluster (11p13 ttc), where a number T-cell acute lymphoblastic leukemia-specific translocations occur. Alternative splicing results in multiple transcript variants encoding different isoforms.[provided by RefSeq, Nov 2008] (NCBI Entrez Gene Database, 4005)

Genes (29):
BCL2, HLF, TLX1, JAK2, GCSAM, MIR223, SMARCA4, KDM3B, TAL1, EHMT2, MIR125B1, TNFRSF9, LMO2, MYB, KLF1, ODR4, ERG, LYL1, TCF3, IRF4, NRP2, STIL, BEX2, PRDM1, GATA2,
MIR142, LDB1, ELSPBP1, ZEB1
